Transcription factor: MYC (MYC proto-oncogene, bHLH transcription factor)
Species: Homo sapiens
Database: ChEA3, ARCHS4 co-expression library
Content: the 300 genes whose expression follows the factor's most closely across public RNA-seq samples

Co-expressed genes (300):
PTBP1 IL23A GUSB HPRT1 RUNX3 AIRE PTBP1P ASCL1 RUNX1 IFIT1 IFIT1B CT45A1 TLR10 PTBP2 BOP1 KLF15 EIF3B ADCY10 MAGEA4 GUSBP6 VARS1 PPID MAGEA1 NOX4 PES1
NOL6 FKBP4 IL36B CLUH AAAS MAGEA12 DHX37 MAGEA6 RXFP2 SLC26A5 IL36R PIWIL3 IFNG GUSBP8 YWHAZ EIF4G1 DDX54 LRGUK NSUN2 ZNF598 NOC2L PA2G4 TTLL12 IL1RAPL2 RRS1
DAZ4 AIM2 MAFK SCRIB PAGE2B MYBBP1A POLR1E HNRNPAB RRP9 IL36A EIF5A TONSL RPL8 IPO4 HPRT1P2 TOP1MT LRRC59 LMNB2 ALYREF RFPL4A AK2 CLPTM1L RFPL4AL1 STIP1 ATG16L1
KLF1 ATAD3A YBX1 RCC1 URB1 CAD INTS1 CFTRP3 CHD4 RECQL4 PPIF SSRP1 NPM3 INCENP HSF1 PRPF19 HMGB1P10 YARS1 AURKC TACR3 TRAP1 TRIM53AP TCOF1 PRAMEF28P PRAMEF7
DDX21 TRIM43 PRAMEF2 PRAMEF13 POLD1 RFPL4B PPRC1 HCFC1 ODC1 GCN1 RANGAP1 AHCY TGIF2LY PRAMEF14 DDX11 PRAMEF12 PYCR1 TRIM43B CCT7 CATSPER4 TRIM53CP IFRD2 PAICS IL37 NOLC1
SMG5 SCARF2 QSOX2 TRIM49C TRIM49 ZSCAN5C TIMD4 PRAMEF10 RAVER1 CCDC86 PRAMEF36P IRAK1 PRAMEF8 NCAPD2 EEF1A2 EIF3C U2AF2 WDR46 TUBA3C KLHL10 CPSF1 SLC52A2 DPH2 SNAPC4 SNAI1P1
FUS TRIM49D2 SLC43A3 HIRA FAM90A28P THOP1 PRYP3 PKM HASPIN NOP2 TEX11 OTOG SART1 MBD3L3 HNRNPF NOP14 SRRT USP46 TRIM49D1 ARFGAP1 ZPBP IL1R2 PRMT1 MTHFD1L HDGF
MOGS RBMXP2 PSMD3 POLR1A NME1-NME2 SLC7A1 MAGEA9B CHERP TRIM28 PDCD11 EBNA1BP2 SERBP1 CCT5 AKAP3 USP5 KDM4E HNRNPL MCM5 TRIP13 FHL5 MTA2 MCM3 LARP1 SLC7A5 TFDP1
SNRNP200 LRPPRC PIEZO1 DHX30 CCDC137 GRWD1 MRPS2 SMPD4 CTPS1 DAZAP1 EEF1D CDC25A TRIM51BP EEF2 KIFC1 ENTR1 PCNX3 TMEM201 NAT10 FAM90A27P ARHGDIA MRPL12 TRIM51 PHB2 NCLN
RPTOR PRAMEF1 H2AX CCDC39 PHB1 ILF3 PRRC2A RPL4 MEN1 TSSK5P CATSPER1 POLD2 PIWIL1 PRAMEF33 LMNB1 TARS1 PKMYT1 DUS1L LONP1 CT55 SLC1A5 FOXM1 HSPD1 PABPC4 TYMS
POM121 LRFN4 CDCA5 PLEC POLRMT GFUS PTPRQ CDC20 SLC25A10 DKC1 C1QBP SETD1A PKN3 RBM14 GATAD2A BMS1 DHX38 FRG2EP MRPL4 TRAF7 CDT1 TRIM51CP SCARB1 TRMT1 RHOXF1
MAGEA11 TELO2 IMPDH2 SRSF1 SSU72L4 ENO1 ZDHHC8 ERF FEN1 IPO7 PFAS B4GALT2 FASN TGIF2LX TRAF6P1 KLF16 E2F1 CT45A6 AMER1 SCN1A MCM4 PEX5 RAB35 RPS4Y2 MBOAT1
